protein binding (part 1 of 61)
Homo sapiens, Gene Ontology annotations

Binding to a protein.

Identifier: GO:0005515
Synonyms: protein amino acid binding
Parent terms: is a binding
Child terms with annotated genes: SNARE binding (98); opsonin binding (21); complement binding (25); farnesylated protein binding (1); G-protein alpha-subunit binding (31); fibronectin binding (29); p53 binding (71); opsin binding (5); dystroglycan binding (12); signaling receptor binding (1356); calmodulin binding (123); lamin binding (17); profilin binding (12); beta-catenin binding (105); cytoskeletal protein binding (962); transcription factor binding (592); Wnt-protein binding (31); growth factor binding (128); enzyme binding (2112); protein domain specific binding (603); cytokine binding (142); clathrin binding (47); cyclin binding (32); hemoglobin binding (9); GTP-dependent protein binding (24); beta-2-microglobulin binding (11); kininogen binding (2); heat shock protein binding (133); translation initiation factor binding (33); G-protein beta-subunit binding (24); G-protein gamma-subunit binding (2); haptoglobin binding (2); ubiquitin-like protein binding (112); copper-dependent protein binding (2); GTPase activating protein binding (12); apolipoprotein binding (18); very-low-density lipoprotein particle binding (5); inhibin binding (4); nodal binding (6); co-receptor binding (13); histone binding (172); identical protein binding (2226); X11-like protein binding (1); ATP-dependent protein binding (7); SMC family protein binding (1); laminin binding (25); proteoglycan binding (40); angiostatin binding (4); phosphatidylinositol 3-kinase binding (27); insulin binding (5); insulin receptor substrate binding (13); transmembrane transporter binding (148); S100 protein binding (14); alpha-catenin binding (11); gamma-catenin binding (12); dynein light chain binding (9); dynein heavy chain binding (14); dynein intermediate chain binding (37); TRAIL binding (5); SMAD binding (79)
Aspect: molecular function
Further genes annotated only to more specific terms: 1014
Evidence codes: IDA direct assay; IMP mutant phenotype; IPI physical interaction; ISS sequence or structural similarity; TAS traceable author statement

Genes annotated directly (13882):
- TEX28: enables, IPI with TMCC3 PMID:28514442; IPI with CDR2 PMID:32296183; IPI with KRT31 PMID:32296183; IPI with KRT27 PMID:32296183; 4 more
- TRPC3: enables, IPI with ITPR3 PMID:10611319; IPI with UniProtKB:P10686 PMID:15744307; IPI with MX1 PMID:15757897; IPI with UniProtKB:P05480 PMID:16407161; 3 more
- CCN4: enables, IPI with DCN PMID:11598131; IPI with BGN PMID:11598131; IPI with UniProtKB:P21274 PMID:20684029; IPI with OTX1 PMID:32296183; 2 more
- ZNF785: enables, IPI with EHMT2 PMID:25416956; IPI with KRTAP10-5 PMID:25416956; IPI with MTUS2 PMID:25416956; IPI with HOOK1 PMID:25416956; 19 more
- FOXR2: enables, IPI with PEF1 PMID:25416956; IPI with PEF1 PMID:31515488; IPI with POLR1C PMID:32296183; IPI with CCNC PMID:32296183; 2 more
- ICAM4: enables, IPI with KRT31 PMID:25416956; IPI with NOTCH2NLA PMID:25416956; IPI with CYSRT1 PMID:32296183; IPI with KRT34 PMID:32296183; 3 more
- BAIAP2: enables, IPI with WASF1 PMID:11130076; IPI with WASF2 PMID:11130076; IPI with CDC42 PMID:11157984; IPI with RAC1 PMID:11696321; 79 more
- GARIN1B: enables, IPI with LZTS1 PMID:32296183
- GHRL (ghrelin and obestatin prepropeptide): enables, IPI with UBQLN1 PMID:25416956; IPI with UBQLN2 PMID:32296183
- GRAPL: enables, IPI with PRKAB2 PMID:32296183; IPI with ZNF76 PMID:32296183; IPI with RIPPLY1 PMID:32296183; IPI with TCP11 PMID:32296183
- KRT76: enables, IPI with HGS PMID:32296183; IPI with POLR1C PMID:32296183; IPI with FRS3 PMID:32296183; IPI with KRT86 PMID:32296183; 35 more
- DEFB132: enables, IPI with FNDC9 PMID:32296183
- DDX56: enables, IPI with EIF4A3 PMID:32296183
- FBXO44: enables, IPI with SKP1 PMID:18203720; IPI with CUL1 PMID:18203720; IPI with SKP1 PMID:19159283; IPI with SKP1 PMID:25416956; 14 more
- ZFP2: enables, IPI with GOLGA2 PMID:25416956; IPI with MTUS2 PMID:25416956; IPI with KRT40 PMID:25416956; IPI with BCDIN3D PMID:25416956; 13 more
- ZFP42: enables, IPI with PIAS2 PMID:32296183; IPI with LHX2 PMID:32296183; IPI with SUMO1 PMID:32296183; IPI with RNF4 PMID:32296183; 1 more
- SENP7: enables, IPI with CBX5 PMID:20562864; IPI with CBX5 PMID:24018422; IPI with TRIM28 PMID:24018422; IPI with CBX5 PMID:27705803; 1 more
- CMTM6: enables, IPI with CD274 (occurs in plasma membrane) PMID:28813410; IPI with ARG1 PMID:28813417; IPI with ENO1 PMID:28813417; IPI with CD58 PMID:28813417; 20 more
- EML2: enables, IPI with REL PMID:25416956; IPI with EXD1 PMID:25416956; IPI with EML3 PMID:25740311
- SPATA22: enables, IPI with GOLGA2 PMID:25416956; IPI with HSF2BP PMID:32296183; IPI with UniProtKB:A0A6Q8PF08 PMID:32814053; IPI with DNAJB6 PMID:32814053; 17 more
- UBXN4: enables, IPI with VCP PMID:18775313; IPI with VCP PMID:19822669; IPI with UBQLN1 PMID:19822669; IPI with UBE4A PMID:22119785; 6 more
- DRICH1: enables, IPI with MYOZ2 PMID:25416956; IPI with SHFL PMID:25416956; IPI with CSNK1D PMID:32296183; IPI with SHFL PMID:32296183; 1 more
- CBL: enables, IPI with PTPN22 PMID:10068674; IPI with HCK PMID:10092522; IPI with SH3KBP1 PMID:10679202; IPI with YWHAB PMID:11157475; 118 more
- TRIM17: enables, IPI with TRIM39 PMID:16189514; IPI with TRIM44 PMID:19358823; IPI with TRIM41 PMID:22493164; IPI with TRIM39 PMID:22493164; 13 more
- KAT2B: enables, IPI with MECOM PMID:11568182; IPI with TCF3 PMID:12435739; IPI with UniProtKB:P03255-2 PMID:12743606; IPI with UniProtKB:P03129 PMID:12813456; 34 more
- SS18: enables, IPI with RBM14 PMID:15919756; IPI with ATF2 PMID:22439931
- HNRNPH2: enables, IPI with ARVCF PMID:24644279; IPI with TEKT1 PMID:25416956; IPI with MSI2 PMID:25416956; IPI with PLOD1 PMID:26496610; 7 more
- CLEC16A: enables, IPI with TRIM27 PMID:36538041
- CACNB4: enables, IPI with SYT1 PMID:16525042; IPI with EFHC2 PMID:25910212; IPI with CTBP2 PMID:32296183; IPI with EFHC2 PMID:32296183; 1 more
- DZIP3: enables, IPI with ATXN1 PMID:16713569; IPI with UBE2E2 PMID:19549727; IPI with UBE2E2 PMID:21516116; IPI with TOLLIP PMID:21903422; 29 more
- BBLN (bublin coiled coil protein): enables, IPI with KRT20 PMID:16189514; IPI with CEP290 PMID:25416956; IPI with KRT20 PMID:25416956; IPI with UniProtKB:Q6PJ05 PMID:25416956; 12 more
- IKZF1 (IKAROS family zinc finger 1): enables, IPI with IKZF4 PMID:15491138; IPI with DCX PMID:21516116; IPI with RAD51D PMID:21516116; IPI with CTBP2 PMID:21516116; 129 more
- SPANXN3: enables, IPI with SDCBP PMID:32296183; IPI with ZNF76 PMID:32296183; IPI with ZNF143 PMID:32296183; IPI with HAND2 PMID:32296183; 11 more
- CABLES1 (Cdk5 and Abl enzyme substrate 1): enables, IPI with CDK5 PMID:20559324; IPI with TP63 PMID:20559324; IPI with CDK5 PMID:23455922; IPI with CDK5 PMID:23602568; 4 more
- STAB2: enables, IPI with UniProtKB:P20065 PMID:18519035
- SERPING1: enables, IPI with UniProtKB:P27958-PRO_0000037573 PMID:10570951; IPI with MASP2 PMID:10946292; IPI with MASP1 PMID:10946292; IPI with UniProtKB:P0C045 PMID:16237761; 11 more
- RPL24: enables, IPI with UniProtKB:P19712-PRO_0000038050 PMID:24965446
- GARIN4: enables, IPI with RAB2B PMID:26209634; IPI with RAB2A PMID:32296183; IPI with RAB2B PMID:32296183
- TUBGCP4: enables, IPI with LZTR1 PMID:19060904; IPI with TUBG1 PMID:21725292; IPI with GLYCTK PMID:25416956; IPI with RNF146 PMID:25416956; 20 more
- MED8: enables, IPI with ELOC PMID:12149480; IPI with ELOB PMID:12149480; IPI with KRT40 PMID:25416956; IPI with PNMA1 PMID:25416956; 3 more
- ALPK1: enables, IPI with TIFA PMID:30111836; IPI with YWHAE PMID:36931259
- SMARCA2: enables, IPI with PHB1 PMID:12065415; IPI with ARID1A PMID:12200431; IPI with ARID1B PMID:12200431; IPI with CEBPA PMID:15107404; 17 more
- CACNA1F: enables, IPI with CABP4 PMID:27226626
- TWF1: enables, IPI with ACTG1 PMID:28493397; IPI with CSNK2B PMID:32296183
- ACTL7B: enables, IPI with HIP1 PMID:32814053; IPI with LAMP2 PMID:32814053; IPI with CASP6 PMID:32814053; IPI with RAN PMID:32814053
- KIR2DL3 (killer cell immunoglobulin like receptor, two Ig domains and long cytoplasmic tail 3): enables, IPI with HLA-C PMID:18322206; IPI with UniProtKB:Q53YP1 PMID:18322206; IPI with ARRB2 PMID:18604210; IPI with HLA-B PMID:19858347; 66 more
- ZNF831: enables, IPI with GRID2IP PMID:36115835; IPI with MPDZ PMID:36115835; IPI with DLG4 PMID:36115835; IPI with APBA1 PMID:36115835; 16 more
- EML4: enables, IPI with NUDC PMID:25789526
- NFRKB: enables, IPI with UCHL5 (occurs in nucleus) PMID:18922472; IPI with UCHL5 (occurs in nucleus) PMID:19615732; IPI with UCHL5 (occurs in nucleus) PMID:25416956; IPI with UCHL5 PMID:32296183; 2 more
- MB21D2: enables, IPI with SPRY1 PMID:32296183; IPI with EVI5 PMID:32296183; IPI with DTNB PMID:32296183; IPI with REL PMID:32296183; 9 more
- BARD1: enables, IPI with BRCA1 PMID:10026184; IPI with CSTF2 (occurs in nucleus) PMID:10477523; IPI with BRCA1 (occurs in nucleus) PMID:10477523; IPI with CSTF1 PMID:10477523; 41 more
- UBP1: enables, IPI with TFCP2 PMID:20211142; IPI with LNX1 PMID:32296183; IPI with MORF4L1 PMID:32296183; IPI with TFCP2 PMID:33961781
- EED (embryonic ectoderm development): enables, IPI with DNMT1 PMID:16357870; IPI with DNMT3B (occurs in nucleus) PMID:16357870; IPI with DNMT3A PMID:16357870; IPI with DDB1 PMID:17041588; 49 more
- NATD1: enables, IPI with TRAF2 PMID:25416956; IPI with ADAMTSL4 PMID:25416956; IPI with NIF3L1 PMID:25416956; IPI with IKZF3 PMID:25416956; 6 more
- RHOXF2 (Rhox homeobox family member 2): enables, IPI with RBFOX2 PMID:16189514; IPI with PLOD3 PMID:16189514; IPI with EFEMP2 PMID:16189514; IPI with DAZAP2 PMID:16189514; 76 more
- RPL22L1 (ribosomal protein L22 like 1): enables, IPI with SDCBP2 PMID:32296183
- ALDH3B2: enables, IPI with ALDH3B1 PMID:28514442; IPI with ALDH3B1 PMID:33961781
- GP9: enables, IPI with GP5 PMID:1730602; IPI with SPRY2 PMID:25416956; IPI with HOXA1 PMID:25416956; IPI with HOXA1 PMID:31515488
- RAB23: enables, IPI with EVI5L PMID:17646400; IPI with KIF17 PMID:39615683
- MAPK3 (mitogen-activated protein kinase 3): enables, IPI with UniProtKB:Q62132 PMID:10066421; IPI with UniProtKB:Q62132 PMID:10419510; IPI with DUSP1 PMID:10617468; IPI with HSF1 PMID:10747973; 44 more
- MSR1: enables, IPI with UniProtKB:Q7TQ77 PMID:17237231; IPI with HOOK3 PMID:17237231; IPI with ATP6V0C PMID:25416956; IPI with MALL PMID:25416956; 13 more
- LAMA4: enables, IPI with RTP2 PMID:32296183; IPI with APP PMID:32814053
- SELENON: enables, IPI with NCK1 PMID:17474147; IPI with UniProtKB:P11716 PMID:18713863; IPI with UniProtKB:P30957 PMID:18713863; IPI with UniProtKB:Q9TS33 PMID:18713863; 1 more
- ZBTB14: enables, IPI with ZBTB21 PMID:15629158; IPI with RNPS1 PMID:25416956; IPI with SDCBP PMID:25416956; IPI with SNRPB2 PMID:25416956; 69 more
- PEX19: enables, IPI with PEX12 PMID:10704444; IPI with SLC25A17 PMID:10704444; IPI with PEX14 PMID:10704444; IPI with PEX11B PMID:10704444; 96 more
- LGALS9: enables, IPI with DAZAP2 PMID:32296183; IPI with UniProtKB:Q3LI67 PMID:32296183
- SEC61B: enables, IPI with SSR1 PMID:17380188; IPI with BCAP31 (occurs in endoplasmic reticulum) PMID:18555783; IPI with TRAM1 PMID:19121997; IPI with UniProtKB:Q12154 PMID:19675567; 8 more
- RCBTB2: enables, IPI with NUDCD2 PMID:25036637; IPI with FARS2 PMID:25416956; IPI with UBE2I PMID:25416956; IPI with PLA2G6 PMID:32296183; 4 more
- SECISBP2: enables, IPI with GOLGA2 PMID:25416956; IPI with FAM168A PMID:32296183; IPI with HTT PMID:32814053
- FGF7 (fibroblast growth factor 7): enables, IPI with FGFR2 PMID:1309608
- NRDE2: enables, IPI with MTREX PMID:29902117; IPI with EIF4A3 PMID:30538148; IPI with MTREX PMID:30538148; IPI with EXOSC10 PMID:30538148; 13 more
- LRRC15: enables, IPI with TCAF2 PMID:33961781; IPI with UniProtKB:P0DTC2 PMID:36228039; IPI with UniProtKB:P0DTC2 PMID:36735681; IPI with UniProtKB:P0DTC2 PMID:36757924; 1 more
- EOMES: enables, IPI with OTP PMID:32296183
- SMYD3: enables, IPI with HSP90AA1 PMID:25738358; IPI with MAP3K2 PMID:27066749; IPI with MKRN3 PMID:32296183; IPI with ZIC1 PMID:32296183; 5 more
- USP19: enables, IPI with CFTR PMID:19465887; IPI with XIAP PMID:21849505; IPI with BIRC3 PMID:21849505; IPI with BIRC2 PMID:21849505; 2 more
- F5: enables, IPI with SERPINA5 PMID:2844223; IPI with OLR1 PMID:28514442; IPI with OLR1 PMID:33961781; IPI with SERPINA5 PMID:6323392; 1 more
- DLX4: enables, IPI with NCK1 PMID:17474147; IPI with SP1 PMID:21297662; IPI with SMAD4 PMID:21297662
- UBL4A: enables, IPI with SGTA PMID:19615732; IPI with UniProtKB:P12504 PMID:22190034; IPI with SGTA (occurs in cytosol; occurs in membrane) PMID:23246001; IPI with SGTA PMID:25036637; 14 more
- B4GALT2: enables, IPI with UniProtKB:Q6FHY5 PMID:32296183
- HCN2: enables, IPI with UniProtKB:Q4ACU6-1 PMID:26966193; IPI with GRID2IP PMID:36115835; IPI with MPDZ PMID:36115835; IPI with DLG4 PMID:36115835; 19 more
- CIBAR2: enables, IPI with CIBAR1 PMID:27528616; IPI with CBY1 PMID:27528616
- AIFM1: enables, IPI with TSC22D4 PMID:16713569; IPI with EIF3G PMID:17094969; IPI with PRELID1 PMID:21364629; IPI with UniProtKB:Q5EP34 PMID:21715506; 3 more
- ISCA2: enables, IPI with ISCA1 PMID:25347204; IPI with RNF41 PMID:25416956; IPI with IBA57 PMID:31831856; IPI with SUOX PMID:32296183; 23 more
- PTCH1: enables, IPI with CCNB1 PMID:19502428; IPI with UniProtKB:P21146 PMID:19502428; IPI with GRK2 PMID:19502428; IPI with SHH PMID:19561609; 16 more
- TNNI3: enables, IPI with TNNC1 PMID:10806205; IPI with PKD2 PMID:12525172; IPI with PKD2L1 PMID:12525172; IPI with TNNI3K PMID:12721663; 15 more
- GAPVD1: enables, IPI with YWHAZ PMID:15161933; IPI with UniProtKB:Q8IHZ9 PMID:32356940; IPI with CSNK1D PMID:32707033; IPI with CSNK1D PMID:33961781; 3 more
- ORMDL1: enables, IPI with PCNX2 PMID:32296183; IPI with EBAG9 PMID:32296183; IPI with PGRMC2 PMID:32296183; IPI with COQ9 PMID:32296183; 32 more
- SUZ12: enables, IPI with UniProtKB:Q15156 PMID:17560333; IPI with EZH2 PMID:19734898; IPI with EED PMID:20075857; IPI with EZH2 PMID:20075857; 30 more
- ALDH3B1: enables, IPI with KRTAP10-5 PMID:25416956; IPI with KRTAP10-7 PMID:25416956; IPI with KRTAP10-8 PMID:25416956; IPI with KRTAP10-9 PMID:25416956; 14 more
- ARHGAP19: enables, IPI with ATXN3 PMID:16713569; IPI with ATXN3 PMID:32814053
- SPDYE2: enables, IPI with MAPRE1 PMID:25416956
- EXOC3L1: enables, IPI with HGS PMID:32296183; IPI with LDB2 PMID:32296183; IPI with MYOD1 PMID:32296183; IPI with CEACAM6 PMID:32296183; 3 more
- COBLL1: enables, IPI with PACSIN1 PMID:20936779; IPI with PACSIN1 PMID:33961781; IPI with PACSIN1 PMID:40205054
- LAPTM4A: enables, IPI with MCOLN1 PMID:21224396; IPI with NEDD4 PMID:22096579; IPI with FFAR2 PMID:32296183; IPI with TMED8 PMID:32296183; 7 more
- MUCL1: enables, IPI with ARL13B PMID:32296183
- PCTP: enables, IPI with AGTRAP PMID:25416956
- GFM1: enables, IPI with TRIM63 PMID:18157088; IPI with UniProtKB:P03508 PMID:28169297
- SLC35E2A: enables, IPI with PLP1 PMID:32296183; IPI with UniProtKB:Q08AM2 PMID:32296183
- TMIGD1: enables, IPI with SCRIB PMID:24550280; IPI with GRID2IP PMID:36115835; IPI with MPDZ PMID:36115835; IPI with DLG4 PMID:36115835; 20 more
- TUBA1A: enables, IPI with EGFR PMID:15657067; IPI with CLIP1 PMID:17563362; IPI with CYLD PMID:19893491; IPI with JUN (occurs in chromatin) PMID:20195357; 11 more
- SDHC: enables, IPI with PRKCA PMID:32814053; IPI with YWHAG PMID:32814053; IPI with SETDB1 PMID:32814053; IPI with LMO3 PMID:32814053; 1 more
- COL24A1: enables, IPI with APPBP2 PMID:25416956; IPI with APPBP2 PMID:32296183
- FBXL20 (F-box and leucine rich repeat protein 20): enables, IPI with SKP1 PMID:27705803; IPI with SKP1 PMID:32296183; IPI with SKP1 PMID:33961781; IPI with PPP2R2A (occurs in nucleus; occurs in cytoplasm) PMID:34731788; 1 more
- SARAF: enables, IPI with STIM1 PMID:22464749; IPI with STIM1 (occurs in endoplasmic reticulum) PMID:22464749; IPI with ITCH PMID:28514442; IPI with STIM1 PMID:30481768; 3 more
- UPF3B: enables, IPI with UPF1 PMID:11163187; IPI with UPF2 PMID:11163187; IPI with RBM8A PMID:11546873; IPI with RBM8A PMID:11546874; 34 more
- TRADD: enables, IPI with BCL10 PMID:1040062; IPI with STAT1 PMID:10848577; IPI with TRAF2 PMID:10892748; IPI with FADD PMID:11112409; 33 more
- PLEKHB2: enables, IPI with BHLHE40 PMID:25416956; IPI with STAM2 PMID:25416956; IPI with CDA PMID:25416956; IPI with DAZAP2 PMID:25416956; 45 more
- KRTAP19-5: enables, IPI with DAB1 PMID:25416956; IPI with PSMA3 PMID:25416956; IPI with VAC14 PMID:25416956; IPI with CAMK2B PMID:25416956; 101 more
- SORCS3: enables, IPI with NGF PMID:15710408; IPI with ATXN1 PMID:32296183; IPI with PYGO2 PMID:32296183; IPI with GRID2IP PMID:36115835; 18 more
- ATXN1L: enables, IPI with RBPJ PMID:21475249; IPI with ZBTB32 PMID:32296183; IPI with UniProtKB:B7ZLH0 PMID:32296183; IPI with RBFOX2 PMID:32296183; 21 more
- IGF2BP3 (insulin like growth factor 2 mRNA binding protein 3): enables, IPI with IGF2BP1 PMID:17289661; IPI with PCBP1 PMID:32296183; IPI with TARDBP PMID:32814053; IPI with DYRK1A PMID:36950384
- CUEDC2: enables, IPI with ESR1 PMID:17347654; IPI with PGR (occurs in nucleus; occurs in cytoplasm) PMID:17347654; IPI with UniProtKB:Q32MN6 PMID:32296183
- USP53: enables, IPI with CRK PMID:26871637; IPI with CRK PMID:27107012; IPI with CRK PMID:32296183; IPI with CRKL PMID:32296183; 1 more
- SLC51A: enables, IPI with ATXN1 PMID:16713569; IPI with DNAJC30 PMID:32296183; IPI with ATXN1 PMID:32814053; IPI with SLC51B PMID:41606314; 1 more
- DKK4: enables, IPI with ITGAM PMID:32296183; IPI with TSPO2 PMID:32296183; IPI with GIMAP5 PMID:32296183; IPI with OPTN PMID:32814053
- CPSF3: enables, IPI with TUT1 PMID:18288197; IPI with CSTF2 PMID:18688255; IPI with SYMPK PMID:18688255; IPI with CPSF2 PMID:18688255; 2 more
- HILPDA: enables, IPI with FZD10 PMID:15930302; IPI with GET3 PMID:25416956
- NIPSNAP2: enables, IPI with GABARAP PMID:20562859; IPI with GABARAPL2 PMID:20562859; IPI with MAP1LC3C PMID:20562859; IPI with MAP1LC3B PMID:20562859; 3 more
- HTATSF1: enables, IPI with SF3A2 PMID:17332742; IPI with SF3B1 PMID:30567737; IPI with SF3A2 PMID:35271311
- PPFIA2: enables, IPI with ERC2 PMID:12923177; IPI with UniProtKB:F1M4A4 PMID:30021165
- MDK: enables, IPI with UniProtKB:Q62656 PMID:10212223; IPI with UniProtKB:A2ARV4 PMID:10772929; IPI with UniProtKB:P13595 PMID:10772929; IPI with LRP1 PMID:10772929; 22 more
- NOX3: enables, IPI with CYBA PMID:15824103; IPI with CYBC1 PMID:32296183
- ARFGAP3: enables, IPI with HTT PMID:23275563; IPI with ZDHHC17 PMID:24705354; IPI with SYPL1 PMID:32296183; IPI with RTN4IP1 PMID:32296183; 33 more
- C6orf15: enables, IPI with PROP1 PMID:32296183; IPI with VENTX PMID:32296183; IPI with KRTAP6-2 PMID:32296183; IPI with YTHDF1 PMID:32296183; 1 more
- MLLT3 (MLLT3 super elongation complex subunit): enables, IPI with APPBP2 PMID:16189514; IPI with DOT1L (occurs in nucleus) PMID:20153263; IPI with AFF4 PMID:20153263; IPI with DOT1L (occurs in nucleus) PMID:20203130; 17 more
- RAB25: enables, IPI with ITGB1 PMID:17925226; IPI with ITGAV PMID:17925226; IPI with UniProtKB:P08563-PRO_0000041303 PMID:24955142; IPI with RAB11FIP2 PMID:26032412; 5 more
- NRBP2: enables, IPI with TSC22D4 PMID:25416956; IPI with TSC22D4 PMID:28514442; IPI with TSC22D4 PMID:32707033; IPI with TSC22D4 PMID:33961781; 1 more
- EPHB1: enables, IPI with GRB7 PMID:12223469; IPI with SRC PMID:12925710; IPI with SHC1 PMID:12925710; IPI with GRB2 PMID:12925710; 4 more
- ZIC1: enables, IPI with DAPL1 PMID:32296183; IPI with FAM168B PMID:32296183; IPI with CYSRT1 PMID:32296183; IPI with CRX PMID:32296183; 65 more
- SCARB1: enables, IPI with UniProtKB:P26663-PRO_0000037570 PMID:12356718; IPI with UniProtKB:P27958-PRO_0000037570 PMID:12356718; IPI with PLCG1 PMID:14570588; IPI with KRTAP5-9 PMID:25416956; 10 more
- TRIM26: enables, IPI with MAGEA6 PMID:21516116; IPI with INCA1 PMID:21750715; IPI with TLE5 PMID:25416956; IPI with THAP1 PMID:25416956; 8 more
- DHFR: enables, IPI with TYMS, SHMT1 PMID:22235121; IPI with DHFR2 PMID:33961781; IPI with DHFR2 PMID:40205054
- MAGEB2: enables, IPI with RPGRIP1 PMID:25416956; IPI with ZBED1 PMID:32296183; IPI with DDIT4L PMID:32296183; IPI with CCNL2 PMID:32296183; 4 more
- MS4A7: enables, IPI with LAT PMID:32296183; IPI with ITGB2 PMID:32296183; IPI with CD72 PMID:32296183; IPI with IGFBP5 PMID:32296183; 4 more
- FAM25A (family with sequence similarity 25 member A): enables, IPI with S100A6 PMID:32296183; IPI with IGLL1 PMID:32296183; IPI with GPD1 PMID:32296183; IPI with PPIF PMID:32296183; 14 more
- TTC21B: enables, IPI with IFT122 PMID:29220510
- OSBPL11: enables, IPI with OSBPL9 (occurs in Golgi apparatus) PMID:19615732; IPI with OSBPL9 (occurs in Golgi apparatus) PMID:20599956; IPI with OSBPL9 (occurs in Golgi apparatus) PMID:22906437; IPI with OSBPL9 (occurs in Golgi apparatus) PMID:35271311
- ENKD1: enables, IPI with TRAF2 PMID:16189514; IPI with CALCOCO2 PMID:16189514; IPI with CEP70 PMID:16189514; IPI with MDFI PMID:16189514; 222 more
- DNAJC8: enables, IPI with SF3A2 PMID:17332742; IPI with AGTR1 PMID:28298427; IPI with SF3A2 PMID:35271311
- FBF1: enables, IPI with PARD3 PMID:18838552; IPI with KRT13 PMID:25416956; IPI with TADA2A PMID:25416956; IPI with TRIM27 PMID:25416956; 31 more
- ESCO2: enables, IPI with FXR1 PMID:32296183; IPI with GOLGA2 PMID:32296183; IPI with RABEP1 PMID:32296183; IPI with PICK1 PMID:32296183
- BMAL1: enables, IPI with CLOCK (occurs in nucleus) PMID:11018023; IPI with EP300 PMID:14645221; IPI with KAT2B PMID:14645221; IPI with NPAS2 PMID:20211142; 25 more
- RPS6KA5: enables, IPI with MAPK14 PMID:20936779; IPI with CSNK2B PMID:21988832; IPI with MAP3K20 PMID:21988832; IPI with KDM3A PMID:25535969; 5 more
- FKBPL: enables, IPI with ANKRD49 PMID:25036637; IPI with CALCOCO2 PMID:25416956; IPI with ANKRD49 PMID:28514442; IPI with ANKRD49 PMID:32296183; 2 more
- NR0B2: enables, IPI with ID2 PMID:14752053; IPI with NEUROD1 PMID:14752053; IPI with NR1H4 PMID:15317749; IPI with ESR1 PMID:16709599; 12 more
- HMGCS1: enables, IPI with SLC22A5 PMID:28514442; IPI with SLC22A5 PMID:33961781
- ZNF705D: enables, IPI with GUCD1 PMID:32296183
- HEMGN: enables, IPI with CTBP1 PMID:21988832; IPI with NPM1 PMID:22712502
- RMND1: enables, IPI with FAM9B PMID:25416956; IPI with GALNT6 PMID:28514442; IPI with DNAJC1 PMID:28514442; IPI with PRKCA PMID:32814053; 7 more
- CCNH: enables, IPI with ZNRD2 PMID:16189514; IPI with PSMA1 PMID:16189514; IPI with RARA PMID:16769902; IPI with GOLGA2 PMID:21516116; 52 more
- NRP1: enables, IPI with VEGFA PMID:16763549; IPI with KDR PMID:16763549; IPI with VEGFA PMID:17222790; IPI with KDR PMID:17222790; 9 more
- ZNF675: enables, IPI with TRAF6 (occurs in perinuclear region of cytoplasm) PMID:11751921
- RBMX2: enables, IPI with NKAP PMID:22365833; IPI with BUD13 PMID:22365833; IPI with SRRM4 PMID:32296183; IPI with FAM133A PMID:32296183; 4 more
- PHC1: enables, IPI with PHC2 PMID:16189514; IPI with UniProtKB:P35226 PMID:19636380; IPI with PCGF2 PMID:19636380; IPI with UniProtKB:P35226 PMID:20601937; 19 more
- ITM2C: enables, IPI with STMN2 PMID:18452648; IPI with APP PMID:19366692; IPI with UPK2 PMID:32296183; IPI with CXCL9 PMID:32296183; 3 more
- TARDBP: enables, IPI with XRN2 PMID:15231747; IPI with NSFL1C PMID:16169070; IPI with TOB1 (occurs in nucleus) PMID:18377426; IPI with ATXN2 PMID:20740007; 211 more
- TSPAN1 (tetraspanin 1): enables, IPI with SLC19A2 (occurs in epithelial cell; occurs in intestine) PMID:21836059; IPI with SLC19A2 (occurs in plasma membrane) PMID:21836059; IPI with TFAM PMID:32296183; IPI with TMEM80 PMID:32296183
- SHISA2: enables, IPI with ATXN1L PMID:32296183
- CDS2: enables, IPI with LEUTX PMID:32296183; IPI with TSPAN12 PMID:32296183; IPI with HIBADH PMID:32296183; IPI with IL10RA PMID:32296183; 37 more
- FCGBP (Fc gamma binding protein): enables, IPI with MUC2 PMID:19432394; IPI with TFF3 PMID:20423149; IPI with TFF3 PMID:31658587
- ITGAX (integrin subunit alpha X): enables, IPI with MIA3 PMID:17726152; IPI with ITGB2 PMID:20033057; IPI with ITGB2 PMID:20679211
- MECP2: enables, IPI with SKI PMID:11441023; IPI with UniProtKB:Q60974 PMID:11441023; IPI with SMARCA2 PMID:15696166; IPI with HIPK2 PMID:19820693; 54 more
- TLN2: enables, IPI with VCL PMID:10320934; IPI with ABL1 PMID:19234221; IPI with ITGB2 PMID:19234221
- BIRC7: enables, IPI with CASP9 PMID:11024045; IPI with CASP9 PMID:11084335; IPI with HTRA2 PMID:11801603; IPI with CASP9 PMID:11801603; 43 more
- SHC4: enables, IPI with EGFR PMID:24658140; IPI with MET PMID:24728074; IPI with AR PMID:24728074; IPI with EGFR PMID:31980649
- ANO6: enables, IPI with SLC8A1 PMID:25589784; IPI with P2RX7 PMID:25651887
- GPR68: enables, IPI with RAMP1 (occurs in plasma membrane) PMID:39083597; IPI with RAMP2 (occurs in plasma membrane) PMID:39083597; IPI with RAMP3 (occurs in plasma membrane) PMID:39083597
- POR: enables, IPI with PGRMC1 (occurs in nuclear membrane; occurs in endoplasmic reticulum) PMID:21081644; IPI with UniProtKB:P00181 PMID:21081644; IPI with PGRMC1 (occurs in nuclear membrane; occurs in endoplasmic reticulum) PMID:35271311
- IL13: enables, IPI with IL13RA1 PMID:18243101; IPI with IL13RA1 PMID:20223216; IPI with IL13RA2 PMID:20223216; IPI with IL13RA2 PMID:23972995; 2 more
- EIF4G3: enables, IPI with EIF4E PMID:20212144; IPI with EIF4E PMID:21191102
- COMMD7: enables, IPI with COMMD1 PMID:15799966; IPI with CUL7 PMID:21778237; IPI with CCDC22 PMID:23563313; IPI with CCDC93 PMID:25355947; 10 more
- ZP3 (zona pellucida glycoprotein 3): enables, IPI with ACR PMID:15950651; IPI with PCDH17 PMID:19945174; IPI with UBAP2L PMID:19945174; IPI with SPACA3 PMID:19945174; 16 more
- CYCS: enables, IPI with APAF1 (occurs in apoptosome) PMID:10206961; IPI with KRT40 PMID:25416956; IPI with UniProtKB:Q9FKS5 PMID:25595453; IPI with KRT40 PMID:25910212; 26 more
- PDCD6: enables, IPI with ANXA11 PMID:11883939; IPI with PDCD6IP PMID:11883939; IPI with ANXA7 PMID:12445460; IPI with ANXA11 PMID:12445460; 42 more
- RHPN1: enables, IPI with TRIM27 PMID:25416956; IPI with MTUS2 PMID:25416956; IPI with GOLGA2 PMID:28514442; IPI with MTUS2 PMID:31515488; 17 more
- SDE2: enables, IPI with HSPBAP1 PMID:24981860; IPI with PCNA PMID:27906959; IPI with DTL PMID:27906959
- ZGRF1: enables, IPI with RAD51 PMID:32640219; IPI with BRCA1 PMID:34552057; IPI with EXO1 PMID:34552057
- TRDN: enables, IPI with HRC PMID:17526652; IPI with PPIB PMID:32296183; IPI with PTPRN PMID:32296183; IPI with KCNE4 PMID:32296183
- LCE4A: enables, IPI with PLSCR1 PMID:25416956; IPI with SPRY2 PMID:25416956; IPI with RGS20 PMID:25416956; IPI with KRTAP5-9 PMID:25416956; 77 more
- FOXN2: enables, IPI with RFX1 PMID:25609649; IPI with FBXW11 PMID:25609649; IPI with RFX1 PMID:28514442; IPI with RFX1 PMID:33961781; 1 more
- FCGR3A: enables, IPI with CD2 PMID:23006327; IPI with S100A4 PMID:23024279; IPI with CD247 PMID:2532305; IPI with RNF40 PMID:33961781; 1 more
- TRMT112: enables, IPI with HEMK2 PMID:18539146; IPI with HEMK2 (occurs in nucleus; occurs in cytoplasm) PMID:18539146; IPI with ALKBH8 (occurs in cytoplasm) PMID:20123966; IPI with ALKBH8 PMID:20308323; 34 more
- NEK7: enables, IPI with ANKS3 PMID:26188091; IPI with NLRP3 PMID:26814970; IPI with NLRP3 PMID:31189953; IPI with DDIT4L PMID:32296183; 71 more
- FOS: enables, IPI with STAT1 PMID:12788789; IPI with JUNB PMID:16511568; IPI with JUN (occurs in nucleus) PMID:18172215; IPI with UniProtKB:P56671 PMID:19028685; 122 more
- STC1: enables, IPI with UniProtKB:Q6FHY5 PMID:32296183
- SLC7A1: enables, IPI with FATE1 PMID:25416956; IPI with YIPF4 PMID:28514442; IPI with TM4SF5 PMID:30956113; IPI with UniProtKB:A5PKU2 PMID:32296183; 56 more
- ADAMTSL3 (ADAMTS like 3): enables, IPI with KRTAP2-3 PMID:25416956; IPI with KRTAP10-8 PMID:25416956; IPI with KRT40 PMID:25416956; IPI with NOTCH2NLA PMID:25416956; 11 more
- OR7C2: enables, IPI with DYNLL1 PMID:32296183
- GZMB: enables, IPI with SRGN PMID:11911826; IPI with SRGN (occurs in cytolytic granule) PMID:11911826; IPI with PRF1 (occurs in cytolytic granule) PMID:11911826; IPI with SERPINB9 PMID:16267761
- RIF1: enables, IPI with PPP1CA PMID:22321011; IPI with TP53BP1 PMID:23333306; IPI with PPP1CA PMID:27173435; IPI with TP53BP1 PMID:28241136; 5 more
- GMCL1: enables, IPI with CUL3 PMID:21145461; IPI with GAGE5 PMID:21516116; IPI with MID1 PMID:25910212; IPI with UniProtKB:Q3KNR5 PMID:25910212; 80 more
- CLEC7A: enables, IPI with BNIP3L PMID:21516116; IPI with SYNE4 PMID:21516116; IPI with UniProtKB:P48616 PMID:23674515; IPI with BNIP3L PMID:25416956; 50 more
- KRTAP1-1: enables, IPI with UniProtKB:A0A0S2Z4U3 PMID:32296183; IPI with FEZF1 PMID:32296183; IPI with UniProtKB:A2BDE7 PMID:32296183; IPI with FAM221A PMID:32296183; 181 more
- TDRD7: enables, IPI with TACC1 PMID:14603251; IPI with GABPB1 PMID:16189514; IPI with CDKN2A PMID:21988832; IPI with GABPB1 PMID:25416956; 1 more
- NRAP (nebulin related anchoring protein): enables, IPI with ACTN2 PMID:15205937; IPI with CSRP3 PMID:15205937; IPI with KLHL41 PMID:23414517; IPI with KLHL41 PMID:30986853
- KIAA0930: enables, IPI with SFN PMID:15778465; IPI with ITGB3BP PMID:32296183; IPI with CEP44 PMID:32296183; IPI with SFN PMID:33961781; 4 more
- CCN1: enables, IPI with SMPD2 PMID:32296183; IPI with UBQLN2 PMID:32296183
- PKNOX1: enables, IPI with PBX2 PMID:19559479; IPI with PBX1 PMID:20211142; IPI with PBX1 PMID:25856340; IPI with VPS37C PMID:31515488; 19 more
- CHRD: enables, IPI with BMP1 PMID:19429706; IPI with BMP1 PMID:20043912; IPI with HOXA1 PMID:21653829; IPI with SMAD3 PMID:21988832; 48 more
- SFMBT2: enables, IPI with YY1 PMID:23385818; IPI with PHC1 PMID:28514442; IPI with LYPLA1 PMID:32296183; IPI with PHC1 PMID:32296183; 9 more
- KITLG: enables, IPI with KIT PMID:17662946
- DIDO1: enables, IPI with HCFC1 PMID:24981860; IPI with OGT PMID:27705803; IPI with OGT PMID:33961781; IPI with HCFC1 PMID:33961781; 1 more
- TCF19: enables, IPI with GOLGA2 PMID:21516116; IPI with E2F6 PMID:28514442; IPI with GOLGA2 PMID:31515488; IPI with PRKAB2 PMID:32296183; 15 more
- VGLL4: enables, IPI with TERF2IP PMID:21044950; IPI with TEAD4 PMID:24525233; IPI with TCF4 PMID:28051067; IPI with TEAD2 PMID:32296183; 4 more
- CECR2: enables, IPI with TAF10 PMID:12762840; IPI with SRSF5 PMID:12762840; IPI with MAP1S PMID:12762840; IPI with SMARCA1 PMID:15640247; 1 more
- KCNJ9: enables, IPI with DRD2 PMID:12297500; IPI with DRD4 PMID:12297500; IPI with KCNJ6 PMID:12297500; IPI with KCNJ5 PMID:12297500; 22 more
- LGALS14: enables, IPI with TNR PMID:25416956; IPI with FCHO1 PMID:25416956; IPI with GFAP PMID:25416956; IPI with TRIM27 PMID:25416956; 59 more
- RPA4: enables, IPI with RPA1 PMID:28514442; IPI with RPA3 PMID:28514442; IPI with PTRHD1 PMID:32296183; IPI with RPA1 PMID:33961781; 3 more
- FAM193B: enables, IPI with TRIM27 PMID:25416956; IPI with TRIM23 PMID:25416956; IPI with GOLGA2 PMID:25416956; IPI with SPANXN2 PMID:32296183; 1 more
- MCM7: enables, IPI with POLA1 PMID:10518787; IPI with MCM4 (occurs in nucleus) PMID:12364596; IPI with MCM4 (occurs in nucleus) PMID:15232106; IPI with MCM5 PMID:15232106; 85 more
- ACP2 (acid phosphatase 2, lysosomal): enables, IPI with TRHR PMID:28514442; IPI with PAK1 PMID:32814053; IPI with ATN1 PMID:32814053; IPI with KLK6 PMID:32814053; 2 more
- CBX1: enables, IPI with UCHL1 PMID:16169070; IPI with UniProtKB:P68431 PMID:16415788; IPI with EMSY PMID:16615912; IPI with NR2F6 PMID:20195357; 36 more
- TRIM25: enables, IPI with UniProtKB:P03496 PMID:19454348; IPI with RIGI PMID:20818395; IPI with ZFHX3 PMID:22452784; IPI with UniProtKB:A0A0B5AC19 (occurs in cytoplasmic vesicle) PMID:24478431; 11 more
- HBEGF: enables, IPI with EGFR PMID:28988771; IPI with GSN PMID:32814053; IPI with FGFR3 PMID:32814053; IPI with EGFR PMID:9135143; 1 more
- SOCS4: enables, IPI with FRS3 PMID:25814554; IPI with GRB2 PMID:25814554; IPI with PIK3R3 PMID:25814554; IPI with RBP7 PMID:25814554; 11 more
- KCNK9: enables, IPI with KCNK1 PMID:23169818
- SETD7: enables, IPI with UniProtKB:P68431 PMID:12540855; IPI with TP53 PMID:15525938; IPI with UniProtKB:P68433 PMID:15525938; IPI with TP53 PMID:16415881; 15 more
- PPP2R5B: enables, IPI with CHEK2 PMID:15380617; IPI with IER3 PMID:16456541; IPI with PPP2CA PMID:16456541; IPI with PPP2R1A PMID:18782753; 9 more
- GPATCH8: enables, IPI with ATXN1 PMID:16713569
- FUCA1: enables, IPI with CIB1 PMID:32296183; IPI with MED10 PMID:32296183; IPI with UBQLN2 PMID:32296183
- FBXO31: enables, IPI with CCND1 PMID:19412162; IPI with ATM PMID:19412162; IPI with SKP1 PMID:22632967; IPI with SKP1 PMID:33961781; 1 more
- HP1BP3: enables, IPI with CBX5 PMID:20042602; IPI with MEOX2 PMID:25416956; IPI with UniProtKB:P04908 (occurs in nucleus) PMID:30021884; IPI with UniProtKB:P04908 (occurs in nucleus) PMID:33961781
- MRTFA: enables, IPI with SRF PMID:12397177; IPI with SRF PMID:14565952; IPI with MRTFB PMID:14565952; IPI with SRF PMID:19350017; 2 more
- RAMAC: enables, IPI with RNMT PMID:22099306; IPI with DAB1 PMID:25416956; IPI with TRIM27 PMID:25416956; IPI with PSMA3 PMID:25416956; 45 more
